# immune complex clearance by erythrocytes (GO:0002435)

Organism: Homo sapiens
Source: miEAA, GO Annotations indirect mature

microRNAs (1):
hsa-miR-183-5p
